# negative regulation of iron export across plasma membrane

Organism: Mus musculus
Source: Gene Ontology annotations
Aspect: biological process
Evidence codes: ISO sequence orthology

Any process that stops, prevents or reduces the frequency, rate or extent of export of iron ions from inside of a cell, across the plasma membrane and into the extracellular region.

Genes annotated directly (2):
- Hamp (hepcidin antimicrobial peptide): involved in, ISO
- Hamp2 (hepcidin antimicrobial peptide 2): involved in, ISO

Identifier: GO:1904039
Parent terms: is a negative regulation of iron ion transmembrane transport; is a regulation of iron export across plasma membrane
Regulates: negatively regulates iron ion export across plasma membrane
